Organism: Homo sapiens
Source: DisGeNET, all sources
Class: Disease or Syndrome

Score 0.3 or more (3):
- CCL2 (C-C motif chemokine ligand 2)
- CD209 (CD209 molecule)
- ASAP1 (ArfGAP with SH3 domain, ankyrin repeat and PH domain 1)

Score 0.1 to 0.3 (22):
- HLA-A (major histocompatibility complex, class I, A)
- HLA-DRB1 (major histocompatibility complex, class II, DR beta 1)
- IFNG (interferon gamma)
- IFNGR1 (interferon gamma receptor 1)
- IL4 (interleukin 4)
- IL6 (interleukin 6)
- IL10 (interleukin 10)
- CXCL10 (C-X-C motif chemokine ligand 10)
- MBL2 (mannose binding lectin 2)
- MT1JP (metallothionein 1J, pseudogene)
- P2RX7 (purinergic receptor P2X 7)
- CCL5 (C-C motif chemokine ligand 5)
- SLC11A1 (solute carrier family 11 member 1)
- TLR2 (toll like receptor 2)
- TLR4 (toll like receptor 4)
- TNF (tumor necrosis factor)
- VDR (vitamin D receptor)
- TLR9 (toll like receptor 9)
- RHOF (ras homolog family member F, filopodia associated)
- NCAPG2 (non-SMC condensin II complex subunit G2)
- RNF34 (ring finger protein 34)
- RBM45 (RNA binding motif protein 45)

Score below 0.1, mostly text-mined (333):
ESAT IL1B CFP PTBP1 TLR8 PTBP2 CRP SP110 IL17A IL2 IL18 WNT3 INTS4 CAMP MMP1 TLR1 IL17D IL27 NAT2 IL12B MARCO PTPN22 MYDGF CCR5 HLA-DQA1
HLA-DQB1 IL1RN LSAMP CXCL9 MRC1 CCL4 TAP1 TAP2 LAMP3 NOD2 ADA CD14 EGFR FLNB GEM HLA-B HLA-DPB1 IL1A IL5 CXCL8 KIR3DL1 LTA4H MIF MMP9 RELA
SAT1 CCL3 USO1 NXF1 SEC14L2 FOXP3 IL17F TIRAP COPD THEMIS MIR146A SERPINA3 ALB CDX2 CEL CTLA4 EREG FCN2 GZMB HIF1A IFNA1 IFNA13 IL2RA IL13 LEP
LTA MBP MC3R MYD88 NOS2 POLA1 SELL SLC7A2 STAT4 VEGFA CDR3 SOCS1 CD163 CCL4L2 GIT2 MYBBP1A GNLY SLC27A5 DUSP14 SMUG1 IL17B IL20 IL22 NTM IL23A
TREM1 TRPV5 HAMP ZNF410 FTO PARP9 NLRP3 IL23R IRGM CCL4L1 SMIM10L2A SMIM10L2B SFTPA1 CCR2 SFTPA2 ABCA4 ACACA ACTG1 ACTG2 ADRB2 AGER AGT AKT1 ALOX5 ANGPT1
ANGPT2 C4BPB VPS51 CA12 CAD CALCA CASR CD247 CD27 CD36 CD38 CD40LG CD44 CD81 CDH1 CDH13 CISH CR1 CRAT CRK MAPK14 CTNNB1 CTSZ CYP2E1 ACE
ENO2 FBL ESR1 FCGR1A FCGR2A FCGR3A FCGR3B FHIT FOXO3 GNA12 UTS2R NR3C1 GUSB GZMA HDAC1 HLA-C HLA-DPA1 HLA-DQB2 HMGB1 HMOX1 HPD HPX HSD11B1 HSPA4 HSPD1
ICAM1 IFN1@ IFNGR2 IL1R1 IL12RB1 IL13RA2 IL15 IRAK1 IRF1 ISG20 ITGA2B ITGAX ITIH4 KIR2DS1 KIR2DS3 KIR3DL2 LPA LYZ MAL MMP12 MPO MSI1 MT1E NBN NFKB1
NFKBIL1 NHS NME1 ORM1 P2RX1 P2RX3 P2RX4 P2RX5 P2RY1 P2RY2 P4HB PDCD1 PDE6B POU2F1 PRKCD MAPK1 PRL MASP1 PRTN3 PSMB8 PTH PTX3 MOK S100A12 CCL1
CCL20 CXCL12 SELE SLC1A1 SLC7A1 SLC34A1 SLC22A1 SIGLEC1 SOAT1 SPN STAT3 TEK TGFB1 THBD TM7SF2 TNFRSF1A TRC-GCA24-1 TSC1 TSC2 TST UROD YY1 SLC30A1 CXCR4 AIMP2
SLC14A2 NSMAF BECN1 URI1 TNFSF13 CCN6 NR1I2 P2RX6 PIWIL1 ADIPOQ GRAP2 FHL5 ATG5 TOX BMS1 GAB2 EBI3 TCIRG1 TLR6 ANP32B PROCR AHSA1 TNFSF13B HCST IL24
IRAK3 ACOT7 CARD8 KLRK1 P2RX2 KDM6B SLC39A6 RNF19A POLDIP2 CLEC4E AGO2 SLC39A1 IL37 GIT1 IL19 SLC39A2 VSX1 MBL3P ZBTB7B TOLLIP MARCHF1 TRPV6 BTNL2 RETN SMURF1
IL21 SLC39A8 HAVCR2 MUC16 SLCO6A1 BANF2 FAM76B PIWIL4 LYPD4 SHOC1 IFNL3 IFNL1 STING1 ACTBL2 GSTK1 AGMO MIR144 MIR149 MIR182 MIR197 MIR21 MIR22 MIR29A MIR30C1 MIR30C2
MIR31 MIR320A POTEKP MIR499A POTEM ARAFP2 KLRC4-KLRK1 P2RX5-TAX1BP3

Disease: Tuberculosis, Pulmonary
UMLS: C0041327
